Organism: Homo sapiens
Source: Harmonizome dataset GO Biological Process Annotations 2023
Set type: biological process
Association: gene-biological process associations from curated gene annotations
Measurement: association by literature curation

Genes (10):
- ABCA2 (ATP binding cassette subfamily A member 2)
- CD9 (CD9 molecule)
- CNTNAP1 (contactin associated protein 1)
- DICER1 (dicer 1, ribonuclease III)
- EPB41L3 (erythrocyte membrane protein band 4.1 like 3)
- GPC1 (glypican 1)
- NCMAP (non-compact myelin associated protein)
- PMP22 (peripheral myelin protein 22)
- TENM4 (teneurin transmembrane protein 4)
- TPPP (tubulin polymerization promoting protein)

Gene list: myelin assembly
The process in which the wraps of cell membrane that constitute myelin are laid down around an axon in the central or peripheral nervous system. (Gene Ontology, GO_0032288)
Link: http://amigo.geneontology.org/amigo/term/GO_0032288
